calcium ion homeostasis (GO:0055074)
Caenorhabditis elegans, WormEnrichr library Coexpression Predicted GO Biological Process 2018

Set type: genes predicted for the term from their co-expression with genes already linked to it

Genes (191):
tbc-14, slo-1, fozi-1, mec-1, tank-1, daf-5, vha-16, K02F3.2, kcc-1, R07E3.1, unc-89, let-805, rbc-1, smp-2, tat-2, gap-1, lev-11, got-1.2, ctsa-2, par-1, twk-8, unc-54, C14H10.3, pde-4, trak-1,
epg-5, dyn-1, unc-104, fbl-1, unc-49, pat-12, strt-10, egl-15, prk-1, K09E9.4, npr-28, trk-1, plc-1, unc-2, cpz-2, rig-6, kin-1, hif-1, aldo-1, haf-9, unc-103, unc-82, lin-2, kin-29, pgp-3,
pde-1, cccp-1, itr-1, Y32F6A.4, haf-4, deb-1, avr-15, unc-16, AC3.5, sma-10, dop-2, gbb-2, daf-12, tub-2, Y70G10A.3, gar-1, aat-5, jph-1, inx-16, nhx-8, nkb-3, nca-2, catp-7, gcy-28, abt-2,
pcp-1, C04E12.4, gcy-12, gtl-1, ceh-18, gbb-1, C18B2.5, dhcr-24, unc-18, rimb-1, unc-68, camt-1, ctsa-3.1, cca-1, snf-3, eat-6, lin-14, pat-2, nlp-14, egl-2, lgc-50, mrp-1, dgk-1, mbl-1, hlh-11,
prdh-1, pgp-10, qui-1, unc-9, vha-20, unc-13, gon-2, unc-80, kin-2, mef-2, F21D12.3, vha-6, tax-6, klf-1, adt-2, pept-1, lin-18, unc-22, pde-3, klu-2, unc-36, unc-10, lgc-39, nlg-1, bar-1,
tmc-1, ida-1, egl-4, mca-3, slo-2, nhl-1, abts-3, unc-43, mrp-2, ckr-2, madf-9, pde-6, grk-2, unc-31, frm-3, pcp-3, B0303.11, gpcp-1, marc-5, unc-79, egl-19, trp-2, T16G12.1, mans-2, unc-58,
dop-5, eat-4, tom-1, gon-1, aex-3, rbf-1, olrn-1, myo-1, gar-2, eps-8, dlk-1, vha-5, Y16B4A.2, acy-3, cpna-1, saeg-1, pept-3, ace-2, him-4, egl-10, vab-19, nep-2, ncr-1, mlc-1, dkf-2,
Y47G6A.5, Y92H12A.2, egl-8, nkb-1, pdfr-1, mgl-3, tpa-1, unc-7, kcc-2, ptl-1, mgl-2, unc-64, unc-14, unc-53, hda-4, clip-1
